# DEAF1

Organism: Homo sapiens
Source: miEAA, miRTarBase mature

microRNAs (7):
hsa-miR-192-5p, hsa-miR-324-5p, hsa-miR-218-5p, hsa-miR-215-5p, hsa-miR-100-5p, hsa-miR-210-3p, hsa-miR-25-3p
